Set: 17018861-Table2
Species: Homo sapiens
Database: Harmonizome dataset GeneSigDB Published Gene Signatures
Study: PMID:17018861
Link: http://genesigdb.org/genesigdb/signaturedetail.jsp?signatureId=17018861-Table2
Set type: PubMedID
Association: gene-PubMedID associations by PubMedID of publication reporting gene signature
Measurement: association by data aggregation

Genes (20):
FCN1, WARS1, SCO2, CXCL11, ITGAL, CD36, OLR1, LST1, DNASE1L3, CXCL10, CCL5, CST7, IFITM1, GBP1, PTGS1, TNFSF10, CYBB, CXCL9, STAT1, PEA15
